Organism: Danio rerio
Source: Gene Ontology annotations
Aspect: biological process
Evidence codes: IBA biological aspect of ancestor; IEA electronic annotation; IGI genetic interaction; IMP mutant phenotype; ISS sequence or structural similarity

Genes annotated directly (8):
- dnmt1 (DNA methyltransferase 1): acts upstream of or within, IMP PMID:16980612; IMP PMID:19946145; IMP PMID:21319190
- dnmt3bb.2 (DNA methyltransferase 3 beta, tandem duplicate b.2): acts upstream of or within, IGI with ZFIN:ZDB-MRPHLNO-050809-5, ZFIN:ZDB-MRPHLNO-100524-10 PMID:19946145
- kat2a (lysine acetyltransferase 2A): involved in, IMP PMID:30424580; IEA
- kat2b (lysine acetyltransferase 2B): involved in, IMP PMID:30424580; IEA
- rnf2 (ring finger protein 2): involved in, ISS
- rnf8 (ring finger protein 8, E3 ubiquitin protein ligase): involved in, ISS
- znf644a (zinc finger protein 644a): acts upstream of or within, IMP PMID:27546533
- znf644b (zinc finger protein 644b): acts upstream of or within, IMP PMID:27546533

Genes annotated directly: involved in, IEA (8):
kat6b kat8 kdm1b sirt7 tdg.2 tet1 tet2 tet3

Genes annotated directly: involved in, IBA (10):
mettl23 hdac7b ehmt1b znf335 hdac11 hdac5 hdac3 kdm1a hdac4 hdac12

Further genes annotated to more specific terms (63):
alx4a, apex1, arb2a, atf7ip, atrx, bahd1, bap1, baz2a, baz2ba, bend3, bmi1a, bmi1b, cbx1a, cbx3a, eed, ezh1, ezh2, h2ax, h2az2a, hdac1, hdac8, hist1h2a10, kmt5aa, kmt5ab, mbd1a,
mbd1b, nsd1a, nsd1b, phf19, phf2, piwil1, piwil2, pphln1, prmt7, rsf1a, setdb1a, setdb1b, si:ch1073-153i20.5, si:ch73-41e3.7, sirt2, smarca1, smarca5, smarcad1a, smarcad1b, smyd5, spty2d1, stpg1, stpg4, suv39h1a, suv39h1b,
suz12a, suz12b, tasor2, tasora, tasorb, tdrd1, tdrd3, tdrd5, tdrd9, trip12, uhrf1, vrk1, znfx1

GO term: epigenetic regulation of gene expression
A process that modulates the frequency, rate or extent of gene expression through chromatin remodeling either by modifying higher order chromatin fiber structure, nucleosomal histones, or cytosine methylation of DNA. Once established, this regulation may be maintained over many cell divisions. It can also be heritable in the absence of the instigating signal.
Identifier: GO:0040029
Synonyms: regulation of gene expression, epigenetic
Parent terms: is a chromatin remodeling; is a regulation of gene expression
Child terms with annotated genes: epigenetic programming of gene expression (4); negative regulation of gene expression, epigenetic (58); positive regulation of gene expression, epigenetic (2)
